skeletal muscle thin filament assembly (GO:0030240)
Mus musculus, miEAA, GO Annotations indirect mature

microRNAs (7):
mmu-miR-124-3p, mmu-miR-181a-5p, mmu-miR-1a-3p, mmu-miR-363-5p, mmu-miR-501-5p, mmu-miR-5107-5p, mmu-miR-590-3p
